Gene group: Cytosolic serine-gct transfer rnas (TRNA-C-SER-GCT)
Species: Drosophila melanogaster
Database: FlyBase gene groups
Identifier: FBgg0000449
Parent terms: subgroup of Cytosolic serine transfer rnas (TRNA-C-SER)

Members (6):
tRNA:Ser-GCT-1-1 tRNA:Ser-GCT-2-1 tRNA:Ser-GCT-2-4 tRNA:Ser-GCT-2-5 tRNA:Ser-GCT-2-2 tRNA:Ser-GCT-2-3
